Gene set: Brain - Substantia Nigra Male 50-59
Species: Homo sapiens
Database: Enrichr library GTEx Tissues V8 2023
Set type: genes expressed above or below average in a tissue or tissue sample
Resource: https://gtexportal.org/home/

Up-regulated or higher (100):
- ADARB2 (adenosine deaminase RNA specific B2 (inactive))
- ANKRD40 (ankyrin repeat domain 40)
- B3GAT2 (beta-1,3-glucuronyltransferase 2)
- BCAS1 (brain enriched myelin associated protein 1)
- C18orf32 (chromosome 18 open reading frame 32)
- C1orf122 (chromosome 1 open reading frame 122)
- CADPS (calcium dependent secretion activator)
- CARNS1 (carnosine synthase 1)
- CCDC160 (coiled-coil domain containing 160)
- CHRM5 (cholinergic receptor muscarinic 5)
- CHRNB3 (cholinergic receptor nicotinic beta 3 subunit)
- CLDND1 (claudin domain containing 1)
- CLEC19A (C-type lectin domain containing 19A)
- CNTNAP4 (contactin associated protein family member 4)
- COL9A2 (collagen type IX alpha 2 chain)
- CTNNA3 (catenin alpha 3)
- CTXN3 (cortexin 3)
- DBNDD2 (dysbindin domain containing 2)
- DBX2 (developing brain homeobox 2)
- DNER (delta/notch like EGF repeat containing)
- ERMN (ermin)
- FEZ1 (fasciculation and elongation protein zeta 1)
- FGF1 (fibroblast growth factor 1)
- FOXB1 (forkhead box B1)
- GFAP (glial fibrillary acidic protein)
- GLRA1 (glycine receptor alpha 1)
- GPR26 (G protein-coupled receptor 26)
- HCRTR2 (hypocretin receptor 2)
- HIPK2 (homeodomain interacting protein kinase 2)
- KCNE5 (potassium voltage-gated channel subfamily E regulatory subunit 5)
- KCNG4 (potassium voltage-gated channel modifier subfamily G member 4)
- KCNJ6 (potassium inwardly rectifying channel subfamily J member 6)
- KIF6 (kinesin family member 6)
- KLHL1 (kelch like family member 1)
- LACC1 (laccase domain multifunctional purine nucleosidase 1)
- LHPP (phospholysine phosphohistidine inorganic pyrophosphate phosphatase)
- LPAR1 (lysophosphatidic acid receptor 1)
- LRRC55 (leucine rich repeat containing 55)
- LUZP2 (leucine zipper protein 2)
- MBP (myelin basic protein)
- MOBP (myelin associated oligodendrocyte basic protein)
- MRGPRE (MAS related GPR family member E)
- MTURN (maturin, neural progenitor differentiation regulator homolog)
- NEFH (neurofilament heavy chain)
- NEFL (neurofilament light chain)
- NEFM (neurofilament medium chain)
- NIPA1 (NIPA magnesium transporter 1)
- NKX6-2 (NK6 homeobox 2)
- NTSR2 (neurotensin receptor 2)
- OC90 (otoconin 90)
- OLIG1 (oligodendrocyte transcription factor 1)
- OLIG2 (oligodendrocyte transcription factor 2)
- OTOR (otoraplin)
- PAAF1 (proteasomal ATPase associated factor 1)
- PAIP2B (poly(A) binding protein interacting protein 2B)
- PAQR6 (progestin and adipoQ receptor family member 6)
- PHYHIPL (phytanoyl-CoA 2-hydroxylase interacting protein like)
- PIP4K2A (phosphatidylinositol-5-phosphate 4-kinase type 2 alpha)
- PIRT (phosphoinositide interacting regulator of transient receptor potential channels)
- PKP4 (plakophilin 4)
- PLCXD2 (phosphatidylinositol specific phospholipase C X domain containing 2)
- PLEKHB1 (pleckstrin homology domain containing B1)
- PLPP4 (phospholipid phosphatase 4)
- PMP2 (peripheral myelin protein 2)
- POU3F2 (POU class 3 homeobox 2)
- POU4F2 (POU class 4 homeobox 2)
- PRR18 (proline rich 18)
- QDPR (quinoid dihydropteridine reductase)
- RET (ret proto-oncogene)
- RND2 (Rho family GTPase 2)
- RNF141 (ring finger protein 141)
- ROM1 (retinal outer segment membrane protein 1)
- RPE65 (retinoid isomerohydrolase RPE65)
- S100B (S100 calcium binding protein B)
- SCD5 (stearoyl-CoA desaturase 5)
- SH3GL3 (SH3 domain containing GRB2 like 3, endophilin A3)
- SHISA6 (shisa family member 6)
- SHTN1 (shootin 1)
- SLC10A4 (solute carrier family 10 member 4)
- SLC15A5 (solute carrier family 15 member 5)
- SLC17A6 (solute carrier family 17 member 6)
- SLC18A2 (solute carrier family 18 member A2)
- SLC5A11 (solute carrier family 5 member 11)
- SLC6A11 (solute carrier family 6 member 11)
- SLC6A3 (solute carrier family 6 member 3)
- SLCO1A2 (solute carrier organic anion transporter family member 1A2)
- SPOCK3 (SPARC (osteonectin), cwcv and kazal like domains proteoglycan 3)
- SPX (spexin hormone)
- ST8SIA2 (ST8 alpha-N-acetyl-neuraminide alpha-2,8-sialyltransferase 2)
- TH (tyrosine hydroxylase)
- TMEM229A (transmembrane protein 229A)
- TMEM255A (transmembrane protein 255A)
- TMEM278 (transmembrane protein 278)
- TNR (tenascin R)
- TP53INP2 (tumor protein p53 inducible nuclear protein 2)
- TRIL (TLR4 interactor with leucine rich repeats)
- TRIM41 (tripartite motif containing 41)
- TSC22D4 (TSC22 domain family member 4)
- TUB (TUB bipartite transcription factor)
- VAMP1 (vesicle associated membrane protein 1)
